Organism: Xenopus tropicalis
Source: Alliance of Genome Resources disease annotations
Evidence codes: IEA electronic annotation

Associated genes (4):
- lmna (lamin A/C): implicated via orthology, IEA based on LMNA (Hsa), LamC (Dme)
- lmnb1 (lamin B1): implicated via orthology, IEA based on LamC (Dme)
- lmnb2 (lamin B2): implicated via orthology, IEA based on LamC (Dme)
- lmnb3 (lamin B3): implicated via orthology, IEA based on LamC (Dme)

Disease: familial partial lipodystrophy type 2
A familial partial lipodystrophy characterized by autosomal dominant inheritance of loss of subcutaneous fat from the limbs and trunk that has material basis in mutation in the LMNA gene on chromosome 1q21.
Identifier: DOID:0070202
Synonyms: Dunnigan syndrome; familial lipodystrophy of limbs and lower trunk; familial partial lipodystrophy Dunnigan type; FPLD2; partial lipodystrophy, Dunnigan
Parent terms: is a familial partial lipodystrophy; is a autosomal dominant disease; is a Laminopathies
